Organism: Homo sapiens
Source: Enrichr library Rummagene transcription factors
Set type: gene sets mined from supplementary tables of open-access papers
Resource: https://rummagene.com/

Genes (14):
HDAC3, MBD3, HDAC1, HDAC2, NCOA3, MORF4L1, PRMT5, ING3, KDM1A, RBBP4, KAT5, MTA1, HDAC5, MTA2

Set: PMC8097097-Table 1.docx-0-EpiDBase MYCN MS-IP 1 MYCN
Study: PMC8097097
